regulation of protein depolymerization
Homo sapiens, Gene Ontology annotations

Any process that modulates the frequency, rate or extent of protein depolymerization.

Identifier: GO:1901879
Synonyms: regulation of protein polymer breakdown; regulation of protein polymer catabolic process; regulation of protein polymer catabolism; regulation of protein polymer degradation
Parent terms: is a regulation of protein-containing complex disassembly
Regulates: regulates protein depolymerization
Child terms with annotated genes: regulation of actin filament depolymerization (46); regulation of intermediate filament depolymerization (1); regulation of microtubule depolymerization (31); negative regulation of protein depolymerization (57); positive regulation of protein depolymerization (19)
Aspect: biological process
Evidence codes: IEA electronic annotation

Genes annotated directly (1):
- ASPH (aspartate beta-hydroxylase): involved in, IEA

Further genes annotated to more specific terms (79):
- ACTN2 (actinin alpha 2)
- ADD1 (adducin 1)
- ADD2 (adducin 2)
- ADD3 (adducin 3)
- APC (APC regulator of Wnt signaling pathway)
- APC2 (APC regulator of Wnt signaling pathway 2)
- ARHGEF2 (Rho/Rac guanine nucleotide exchange factor 2)
- ASB2 (ankyrin repeat and SOCS box containing 2)
- ATXN7 (ataxin 7)
- AURKB (aurora kinase B)
- AVIL (advillin)
- BMERB1 (bMERB domain containing 1)
- CAMSAP2 (calmodulin regulated spectrin associated protein family member 2)
- CAPG (capping actin protein, gelsolin like)
- CAPZA1 (capping actin protein of muscle Z-line subunit alpha 1)
- CAPZA2 (capping actin protein of muscle Z-line subunit alpha 2)
- CAPZA3 (capping actin protein of muscle Z-line subunit alpha 3)
- CAPZB (capping actin protein of muscle Z-line subunit beta)
- CARMIL1 (capping protein regulator and myosin 1 linker 1)
- CARMIL2 (capping protein regulator and myosin 1 linker 2)
- CFL1 (cofilin 1)
- CFL2 (cofilin 2)
- CIB1 (calcium and integrin binding 1)
- CKAP2 (cytoskeleton associated protein 2)
- CLASP1 (cytoplasmic linker associated protein 1)
- CLASP2 (cytoplasmic linker associated protein 2)
- CRACD (capping protein inhibiting regulator of actin dynamics)
- EPS8 (EGFR pathway substrate 8, signaling adaptor)
- F2RL1 (F2R like trypsin receptor 1)
- FGF13 (fibroblast growth factor 13)
- FLII (FLII actin remodeling protein)
- GAS2L1 (growth arrest specific 2 like 1)
- GAS2L2 (growth arrest specific 2 like 2)
- GSN (gelsolin)
- HDAC6 (histone deacetylase 6)
- HDGFL3 (HDGF like 3)
- KATNB1 (katanin regulatory subunit B1)
- KIF21A (kinesin family member 21A)
- LIMA1 (LIM domain and actin binding 1)
- LMOD1 (leiomodin 1)
- LMOD2 (leiomodin 2)
- LMOD3 (leiomodin 3)
- MAP1A (microtubule associated protein 1A)
- MAP1B (microtubule associated protein 1B)
- MAP1S (microtubule associated protein 1S)
- MID1IP1 (MID1 interacting protein 1)
- MTPN (myotrophin)
- NAV3 (neuron navigator 3)
- NES (nestin)
- PDXP (pyridoxal phosphatase)
- PIK3CA (phosphatidylinositol-4,5-bisphosphate 3-kinase catalytic subunit alpha)
- PLEK (pleckstrin)
- PLEKHH2 (pleckstrin homology, MyTH4 and FERM domain containing H2)
- RDX (radixin)
- SCIN (scinderin)
- SEMA5A (semaphorin 5A)
- SH3BP1 (SH3 domain binding protein 1)
- SLN (sarcolipin)
- SPAST (spastin)
- SPEF1 (sperm flagellar and cilia associated 1)
- STMN2 (stathmin 2)
- SVIL (supervillin)
- SWAP70 (switching B cell complex subunit SWAP70)
- TAOK1 (TAO kinase 1)
- TMOD1 (tropomodulin 1)
- TMOD2 (tropomodulin 2)
- TMOD3 (tropomodulin 3)
- TMOD4 (tropomodulin 4)
- TPX2 (TPX2 microtubule nucleation factor)
- TRIM54 (tripartite motif containing 54)
- TRIOBP (TRIO and F-actin binding protein)
- TRPV4 (transient receptor potential cation channel subfamily V member 4)
- TTBK2 (tau tubulin kinase 2)
- TWF1 (twinfilin actin binding protein 1)
- TWF2 (twinfilin actin binding protein 2)
- VIL1 (villin 1)
- VILL (villin like)
- WASHC2C (WASH complex subunit 2C)
- WDR1 (WD repeat domain 1)
